Organism: Homo sapiens
Source: Human Phenotype Ontology gene annotations

Genes with this phenotype in their diseases (1):
- CHRM3 (cholinergic receptor muscarinic 3): Prune belly syndrome (ORPHA:2970, very frequent); prune belly syndrome (OMIM:100100)

Phenotype: Aplasia of the abdominal wall musculature
Absence of the abdominal musculature.
Identifier: HP:0005199
Synonyms: Absent abdominal musculature
Parent terms: is a Aplasia/Hypoplasia of the abdominal wall musculature
